# GLI4 (GLI family zinc finger 4)

Organism: Homo sapiens
Source: ChEA3 tissue library, innate immunity
Content: genes co-expressed with the factor in samples of this tissue

Co-expressed genes (300):
LRCH4, INO80E, PPP1R35, ANAPC2, PNPLA2, TMEM259, HDAC10, ZNF580, RPUSD1, EME2, DUS1L, STXBP2, JMJD8, ARHGAP4, TMUB1, SAP25, SHARPIN, WASHC1, CHKB, WAS, CYBA, ARAF, PPP1R12C, WASH2P, GPSM3,
WASH6P, COPE, MAP2K2, EML3, B3GAT3, TPGS1, DGAT1, PPP4C, RBM42, ARHGDIA, ABTB1, XAB2, WASH3P, URM1, MYPOP, CFAP410, SIRT6, ATG4D, SIPA1, GRK2, RFNG, DPP7, TNK2, PIGQ, LMF2,
UBA52, MBD3, RAB1B, TAF10, RANBP3, NPRL3, ENKD1, TRAPPC1, IRF2BP1, JOSD2, NADSYN1, RFXANK, MVB12A, ZNF865, CCDC61, FASTK, GNB2, ANKRD13D, ASPSCR1, FBXL6, METTL26, SCAND1, PRR14, CISD3, RALY,
CAPNS1, SURF1, MAP3K11, NUDT18, TAF6L, AUP1, AGPAT2, TRPM2, KXD1, CLASRP, FAAP20, TMEM86B, NFKBIL1, NAA60, POLR2E, SLC66A2, EMC10, B4GALT7, WASH7P, TAFAZZIN, TEPSIN, FO538757.1, PCNX3, FBXW4, TMEM203,
YIPF2, ZNF524, CTDSP1, RHOT2, SF3A2, SNF8, GPAA1, BAX, KLHL17, FXYD5, ZBTB45, NELFB, DCAF15, POLL, EVA1B, RIN1, NME3, KRTCAP2, COX6B1, IDUA, CCDC124, ZNF784, DNAJC4, RAB4B, REEP4,
CPTP, JTB, C16orf86, SSNA1, MZT2B, LYL1, SCAMP4, FBXL15, BRMS1, ZFYVE19, PPP6R2, MEPCE, RNASEK, PTDSS2, SCAF1, PNKP, NOC4L, CRTC2, HSF1, RPS6KB2, D2HGDH, PPP6R1, GFER, IRF3, RING1,
UBE2M, E4F1, MROH1, ZNF787, OTUD5, RNPEPL1, PSTPIP1, SLC2A4RG, EFHD2, MSRB2, SART1, MOSPD3, TP53I13, IKBKG, AURKAIP1, MRPL2, DGKZ, MRPL28, ZFPM1, GNA15, CSNK2B, SPI1, ZFAND2B, ARFGAP1, CLEC11A,
ABHD17A, C11orf68, TNFRSF1A, AP5Z1, DHRS4L2, ATP5F1D, ADCK5, MMP24OS, ALDH16A1, LGALS1, INTS1, KIAA2013, VPS28, DAGLB, KLF16, RHOG, RAB11B, STK11IP, TMEM219, RNF126, TFPT, CSNK1G2, EDF1, ARL6IP4, R3HDM4,
GMFG, CCDC159, CORO7, CHMP6, TUSC2, ARRDC1, AP2S1, DUSP23, CLCN7, SYMPK, NCF4, RASAL3, EXOC3, KAT8, BBLN, IFI27L2, TBC1D10B, PGP, TMEM250, UNC93B1, TPRG1L, EIF4EBP3, ZFPL1, TMEM265, MED25,
EIF3G, ZNF444, ATOX1, USP20, NOXA1, PQBP1, CRTC1, CNPY3, ELOB, TADA3, CHPF2, FHIP2B, SETD6, HOMER3, GPR137, ZBTB48, CTD-2192J16.22, POLR2J, NPEPL1, C8orf82, SELENOO, NDUFA13, RABL6, NOSIP, NMRAL1,
MRPL38, CARD19, CTDP1, GMPPA, SERPINB6, LST1, VAMP8, SF3B5, ARPC4, NDUFA11, LEMD2, SCNM1, ATP13A1, HM13, STARD3, AP000347.4, TIMM17B, BRI3, ARSA, ARF5, UBXN11, CACNA2D4, RXRB, YIF1B, PARVB,
PLP2, MROH6, PGLS, CCNQ, POLR2L, LYPLA2, LAMTOR4, SH2B1, NDUFB11, CMTM3, ZNF205, SPSB2, SNRPA, TUBGCP2, MRPL23, VKORC1, PIN1, SLC25A10, PYCR2, ZNF598, ARHGEF1, FAM229A, SH3BP1, FBXW5, TOM1
